Organism: Caenorhabditis elegans
Source: Alliance of Genome Resources disease annotations
Evidence codes: IEA electronic annotation

Associated genes (2):
- pcm-1 (Protein-L-isoaspartate O-methyltransferase): marker via orthology, IEA based on Pcmt1 (Rno)
- sma-4 (Dwarfin sma-4;MH2 domain-containing protein): implicated via orthology, IEA based on SMAD4 (Hsa)

Further genes annotated to more specific terms (281):
aakg-1 abt-2 acdh-13 acn-1 act-1 act-2 act-4 act-5 adm-4 adt-3 ahcy-1 ahr-1 aipl-1 anmt-1 anmt-3 ant-1.1 ant-1.2 ant-1.3 ant-1.4 bec-1 best-1 best-10 best-11 best-12 best-13
best-14 best-15 best-16 best-17 best-18 best-19 best-2 best-20 best-21 best-22 best-23 best-24 best-25 best-26 best-3 best-4 best-5 best-7 best-8 best-9 C09B9.85 C27A7.3 C27F2.4 C47E12.2 C53A5.17
cav-1 ccb-1 ced-3 ced-5 ced-9 ceh-28 cfz-2 clp-1 clp-3 clp-4 clp-6 clp-7 cmd-1 coa-5 cox-15 cox-6B cpl-1 cri-2 csq-1 cts-1 cua-1 cyp-14A1 cyp-14A2 cyp-14A4 cyp-14A5
cyp-23A1 cyp-33A1 cyp-33B1 cyp-33C1 cyp-33C11 cyp-33C12 cyp-33C2 cyp-33C3 cyp-33C4 cyp-33C5 cyp-33C6 cyp-33C7 cyp-33C8 cyp-33C9 cyp-33E1 cyp-33E2 cyp-34A1 cyp-34A10 cyp-34A2 cyp-34A5 cyp-34A6 cyp-34A7 cyp-34A8 cyp-34A9 cyp-35A1
cyp-35A2 cyp-35A3 cyp-35A4 cyp-35A5 cyp-35B1 cyp-35B2 cyp-35B3 cyp-35C1 cyp-35D1 cyp-36A1 dach-1 daf-1 daf-12 daf-2 daf-4 daf-9 dbl-1 deb-1 dlg-1 dnj-18 dpy-17 dpy-22 drr-2 egl-17 egl-19
egl-4 egrh-1 egrh-2 elac-2 elt-1 elt-2 elt-4 enol-1 enpp-1 F25B4.7 F26E4.7 F44B9.8 F46A8.3 F49F1.11 F49F1.18 F49F1.9 fat-3 fat-4 fbn-1 fhod-1 fln-1 fnip-2 folt-1 gap-2 gas-1
gcp-2.1 gcp-2.2 gldi-2 glp-1 hda-4 hira-1 hsp-60 hum-8 ifa-1 ifa-3 ifb-2 ifc-1 igdb-2 jnk-1 jph-1 K03B8.6 K07E3.4 K12C11.1 lag-1 lat-1 lec-10 lec-6 lec-7 lec-8 lec-9
let-23 let-60 lev-11 lgg-2 lin-12 lmn-1 lmp-1 lmp-2 mab-9 mec-6 mes-2 metr-1 mks-1 mlc-1 mlc-2 mlc-4 mlc-5 mlp-1 mls-1 mlt-4 mom-5 mtcu-1 mthf-1 mtpn-1 mtrr-1
mua-3 mua-6 mup-2 mus-81 mxl-2 myo-1 myo-2 myo-3 myo-5 ndua-7 nduf-2.2 nhr-114 nhr-208 nhr-48 nmat-1 nmat-2 nmy-1 nmy-2 nono-1 nsun-1 nsun-5 ogt-1 orai-1 paf-1 paf-2
pat-2 poml-2 poml-3 poml-4 ptp-2 rfc-2 scav-1 scav-3 scav-4 scav-5 scav-6 sco-1 sdhd-1 sec-10 ser-1 sma-2 sma-6 sod-2 sod-3 spe-15 sptf-1 src-1 src-2 srp-2 srp-6
srp-7 srp-8 stim-1 sup-17 svh-5 tag-68 tax-6 timp-1 tni-1 tni-3 tni-4 tnt-2 tnt-3 tnt-4 tyms-1 unc-22 unc-27 unc-54 unc-62 unc-78 vab-1 ver-1 ver-3 ver-4 W09G3.7
Y105C5A.24 ZK484.7 zmp-2 zmp-3 zmp-5 zmp-6

Disease: aortic disease
An artery disease that is characterized by degeneration of the cells composing the aortic wall.
Identifier: DOID:520
Synonyms: aortic diseases; aortic disorder; Aortopathy; disorder of the aorta; Familial Aortopathy
Parent terms: is a artery disease
Child terms with annotated genes: aortic dissection (29); aortic atherosclerosis (7); Marfan syndrome (13); aortic aneurysm (55); aortic valve disease (191); Aortic Arch Syndromes (4); Overriding Aorta (17)
